Organism: Danio rerio
Source: Alliance of Genome Resources disease annotations
Evidence codes: IEA electronic annotation

Associated genes (1):
- arpc1b (actin related protein 2/3 complex, subunit 1B): implicated via orthology, IEA based on ARPC1B (Hsa)

Disease: immunodeficiency 71
A combined immunodeficiency characterized by thrombocytopenia, impaired neutrophil and T-cell chemotaxis, impaired T-cell activation, and onset in infancy or early childhood of recurrent infections and inflammatory features that has material basis in homozygous or compound heterozygous mutation in the ARPC1B gene on chromosome 7q22.1.
Identifier: DOID:0112004
Synonyms: ARPC1B-RELATED CONDITION; IMD71; immunodeficiency-71 with inflammatory disease and congenital thrombocytopenia; platelet abnormalities with eosinophilia and immune-mediated inflammatory disease; PLTEID
Parent terms: is a autosomal recessive disease; is a combined immunodeficiency; is a blood platelet disease; is a Eosinophilia; is a Inflammation
